GO term: regulation of membrane repolarization during ventricular cardiac muscle cell action potential
Species: Canis lupus familiaris
Database: Gene Ontology annotations
Description: Any process that modulates the frequency, rate or extent of membrane repolarization during ventricular cardiac muscle cell action potential.
Identifier: GO:1905024
Parent terms: is a regulation of ventricular cardiac muscle cell membrane repolarization; is a regulation of membrane repolarization during cardiac muscle cell action potential
Regulates: regulates membrane repolarization during ventricular cardiac muscle cell action potential
Child terms with annotated genes: negative regulation of membrane repolarization during ventricular cardiac muscle cell action potential (1); positive regulation of membrane repolarization during ventricular cardiac muscle cell action potential (1)
Aspect: biological process
Evidence codes: IEA electronic annotation

Genes annotated directly (1):
- CASQ2 (calsequestrin 2): involved in, IEA

Further genes annotated to more specific terms (2):
RNF207 KCNE3
